RAD21 (RAD21 cohesin complex component) (part 11 of 14)
Homo sapiens, GTRD 20.06

Method: at least one ChIP-seq meta-cluster of the factor in the promoter, -1000 to +100 bp from the transcription start site

Bound genes, continued:
PLA2G4D, ENSG00000228903, LOC101927605, HCLS1, FAM110B, STAU2, AL732323.1, PLA2G2C, H3P33, ENSG00000258474, IL1RAP, MIR193BHG, XIAPP3, DDX60, ENSG00000256917, NEXN, TOM1, ENSG00000283295, RN7SL789P, CCDC116, TRMT2B, HTR3B, AC093620.1, ADCY6, CPLX2,
ENSG00000258886, ENSG00000214301, ENSG00000271495, IFT56, AC104365.3, MIR297, FBXO46, CYP2C8, AC073896.4, ENSG00000275634, SIRT5, NQO1-AS1, AC125603.1, ENSG00000225193, ADIRF, RPS3A, ATP5MJ, MRGPRX4, LOC112268032, ENSG00000256196, FAM13C, AC005482.1, ZBTB45, BCL2L11, RPL7P37,
ENSG00000259319, RN7SL429P, LIM2, ACOX3, TSPAN9-IT1, ELL2P2, KLF12, ACADVL, ENSG00000249755, ENSG00000244676, LINC01364, THOC7, LIMA1, AL157813.1, CYP2J2, WWOX, C17orf58, ARPC1A, IQCH-AS1, RBM27, ENSG00000283352, ENSG00000235182, CPM, FIG4, AC112236.2,
ENSG00000265614, ENSG00000234721, ANKAR, HPX, RN7SKP190, AC107926.1, AC009495.3, ENSG00000228814, AL031432.1, TRAPPC14, TRIM29, HOXA10-HOXA9, LINC02843, TRPM4, RRAGC, ZDHHC17, DUSP22, ENSG00000254553, ZNF57, ENSG00000273677, ENSG00000199815, HLA-E, FFAR3, HERC6, CPOX,
CCNYL1, LOC729141, ENSG00000233836, ENSG00000240535, KRTAP10-3, CD320, NLRP2B, HSD17B6, ZNRF2, EEF1A1P23, OR1L6, RPL7AP42, ENSG00000258944, C10orf120, MIR633, RCOR2, MIR4486, FAM149A, ENSG00000279087, SMIM35, ENSG00000253111, CDC50A, SEC22B, ENSG00000259950, TPRKBP2,
LINC02181, LINC02898, ACTG1P25, CYP20A1, ENSG00000269139, MIR4435-2HG, LINC03007, SLC38A3, PRND, ENSG00000133961, SCGB1D1, RNU1-103P, PDK3, AL160035.1, ENSG00000238058, TUSC2, GDPGP1, PLEKHG5, RPS15AP21, ENSG00000282922, SNHG21, LINC01614, AL356753.1, ENSG00000253567, RN7SKP103,
ENSG00000258288, ASB13, AL590787.1, PPP2R5B, LOC101060067, ASTN1, MCFD2, OR4S1, PHOSPHO1, DOP1A, DGUOK-AS1, ENSG00000271437, AC060234.1, AC022165.1, MPPE1, ENSG00000255141, DPY19L2P2, FGF10-AS1, WNT9A, MIR6722, SLA2, ZNF749, ENSG00000233705, CT45A1, ENSG00000227919,
STYK1, AC116456.1, CCAR1, ENSG00000224829, LOC285097, ENSG00000280020, SCARNA17, SYNRG, ENSG00000227959, MAP3K13, AL137798.2, AC013726.1, CCL28, RPS2P32, AL121929.1, AL161669.1, PTPN18, SRD5A3-AS1, HMGN1P5, GRM8, ADRA2C, TBX2, MANEA, TGIF1, FLT3LG,
TRAJ40, ENSG00000267268, IL6, TEFM, SPATA2, ENSG00000242154, LOC100419572, AC009656.1, ALKBH4, AP003555.2, AC135178.4, ENSG00000259781, ENSG00000270136, HPYR1, ENSG00000269038, SPG21, DNAJC7, NUDT16-DT, CRTC3-AS1, AC002558.2, NAF1, AC007686.3, RHCE, MAPK7, MYBPC2,
ENSG00000249367, GREB1L-DT, RPL9P20, DAPK3, AL513324.1, ENSG00000232970, ENSG00000239408, ENSG00000232185, FANCD2, FAH, CXCL10, PBX3, RNF115, TEKT4, CPZ, CHEK1, ADAM23, PIK3R3, RNU1-83P, IGHV1-45, DYRK2, LRRC42, EIF4E, DYNC1LI2-DT, ENSG00000271509,
SETD1A, AC111152.2, LINC02266, ENSG00000273433, ZFAND1, IGLV7-46, FRMPD1, KRT18P20, ENSG00000234928, HEPH, NDUFB2-AS1, ENSG00000272162, G6PC2, FRG1-DT, AC027601.4, ABCF2P2, IL12RB2, AC233701.1, UCHL5, RXRB, DEFA11P, NECTIN2, RRP15, MTUS1-DT, ADORA2A-AS1,
ENSG00000214796, ZFHX4, ENSG00000213590, TMEM11, SEC23B, NPY1R, TNFAIP8, AC093627.3, AC005332.2, CCNYL7, CRPPA, PEX14, LOC124902105, TP53BP2, LDAH, CARHSP1-DT, MTMR14, PPCS, FNDC10, ENSG00000229970, ANTXR1, ENSG00000273270, CYP3A4, NDUFA11, PRDM10-DT,
IMMT, FAXC, ADGRD1, ELOB, AC016383.1, AHSG, ENSG00000274346, ENSG00000242162, LINC02040, YPEL2, CFAP100-DT, ENSG00000280158, RNU6-1013P, AF106564.1, AICDA, AC012038.2, AC015818.2, TRAJ12, HDHD2, TYW2, SPATA3, ADGRA3, PAGE4P1, ENSG00000261348, ZNHIT2,
GCATP1, SNN, ADAMTS17, AK3, CHP2, AC005906.2, ENSG00000232265, ZNF154, TCP10L3, ENSG00000259404, RNA5SP139, CARMIL2P1, ZC3H8, RAB6A, SLC25A27, ENSG00000249786, KLHDC9, SBF2-AS1, SPINK9, ENSG00000275630, POLK, GRAP2, AC127496.3, ENSG00000235084, ENSG00000272639,
MIR4514, SLC25A42, ATP2B2-IT1, ACAD8, ENSG00000253428, ENSG00000234773, UTP14A, ANGPTL7, CCDC182, RNU6-805P, ENSG00000226652, FBXW9, ENSG00000243295, AC025576.2, RNU6-539P, SLC13A4, ENSG00000228624, ENSG00000228782, POLN, AC097724.1, ATP2A1-AS1, AC010325.2, SNRPF-DT, MMUT, CDKL5,
ENSG00000250968, CD83P1, ENSG00000279876, PDLIM2, ENSG00000232699, LINC01931, KCTD21, PALM2AKAP2-AS1, ENSG00000251188, TMEM61, DNER, EPHA6, ENSG00000213087, ENSG00000260352, C10orf143, FLT1, KLHL9, AL731537.2, TRCR1, PKD2L1, KCNQ5, ENSG00000279152, ZNF559, CLDN7, MAT1A,
SP8, LINC01506, ASB14, CCDC28A-AS1, PTPRF, LRRC17, DNM2, AC005261.3, ADPRHL1, SYN2, GPC1-AS1, ELOA3D, ENSG00000255210, ENSG00000250529, PCBP1, AC027644.3, ZNF491, ENSG00000261595, ENSG00000223508, RNU2-10P, ENSG00000229921, TNFAIP3, PRKAA1, CD4, RNA5SP480,
LINC00705, ZSCAN21, ENSG00000259279, ENSG00000276873, AC020611.2, CFAP210, ZNF24, TTC28, CDKN2AIP, HDGFL2, ENSG00000253908, HNF4A-AS1, MIR4711, RPL26P30, LINC03103, CPED1, GSG1L2, XG, ZFAND3-DT, ENSG00000279398, LINC02404, LGI2, CPNE8, ENSG00000236281, LINC02018,
AC008569.2, TRPV5, MIR4427, ZNF134, DCP1A, CNTRL, PHYHIPL, RAB7B, TP63, ENSG00000200084, ENSG00000258948, RAB1B, ENSG00000245904, BLOC1S2, H3P43, ENSG00000255001, ENSG00000227288, CIDEA, THAP9, CENPPP1, ENSG00000229388, COX8A, CHCHD10, RN7SL368P, ZNF506,
ENSG00000243094, LINC02997, ATP5PDP1, LOC105372066, HDDC3, SSPN, ENSG00000214900, AC013451.2, ENSG00000220734, ENSG00000275084, LOC105373440, ENSG00000223847, DDRGK1, ZNF8-ERVK3-1, SLC71A2, FAM157D, CAV2-DT, ENSG00000232089, ENSG00000229988, PPP1R12B, LOC105370409, LOC124900370, LAMA2, LRRC37A17P, ENSG00000254774,
SIAH1, RNU2-64P, LINC00687, GIGYF1, SLC33A2, AL355472.2, GABARAPL2, RPL7P29, ESCO1, SYT1, ENSG00000267332, ADK, SREBF1, EFCAB7, RNU6-698P, GLRX3P1, PUM2, C1QTNF1-AS1, AL355095.1, ENSG00000232046, ENSG00000279155, TRAJ10, ENSG00000241456, ARL2BP, AL162258.2,
ERVV-2, FSTL4, TMSB15A, BMAL1, NAP1L3, RNA5SP106, CMAS, ENSG00000245970, ENSG00000249006, CCDC174, ENSG00000250071, RNU5F-1, UNC5B-AS1, AC116036.2, LINC00616, AP001775.2, LINC02432, ENSG00000279711, ZNF284, GMPPA, IL23R, ENSG00000256963, ENSG00000260797, PRELID3A, RPS10-NUDT3,
IGKV1-8, AC006270.1, ENSG00000228952, KICS2, DUX4L28, VSTM2L, AL023803.3, PLEKHF1, TCAM1P, ENSG00000225935, LINC03051, RAB1A, NDUFA3P4, LINC01619, LRTM1, ZAR1L, RNU7-181P, MIR4780, MNAT1, HAAO, ENSG00000231294, RHOXF1P1, AC068790.6, ENSG00000255515, ENSG00000234709,
FAM242A, ENSG00000268938, ENSG00000244300, ENSG00000261732, TLE4, RN7SL15P, RNASE4, GGCT, KRT73-AS1, SLC38A6, AL391069.3, PCED1B-AS1, JADE1, GABPB2, LINC00301, LOC105373418, ZNHIT6, FAM13B, MIR4536-2, JAG1, ENSG00000281613, DMAP1, LOC105373346, PDE3B, FNDC11,
WBP2NL, C2CD2, AP001922.3, SEMA6A, TMEM71, DCTN2, IGLC7, IGLV6-57, NR3C2, LRRCC1, RN7SL558P, CABLES2, SIPA1L1-AS1, AC022367.1, ZNF738, RNU6-588P, SPATA18, ENSG00000280778, ENSG00000256077, APEX1, ENSG00000254621, ATIC, IARS1, WDR27, SRPK1,
MIR539, FUT4, AP003306.1, ENSG00000275811, MIR3667HG, LINC00294, AC008403.3, OR51H1, AL451007.2, AC007938.1, U62317.1, TBL1X, CHRNA4, FABP5P3, ANKRD35, LINC02325, ARHGAP25, RBSN, RPL13P12, ASPH, ZNF222, ANXA9, C8G, AL354821.1, XPNPEP1,
APOC4, EIF2S3B, RNU6-208P, TTC27, MIR4457, RNU6-1305P, MIR5189, RPS13P3, WDR12, ENSG00000237784, ENSG00000237158, ENSG00000281676, SLC9A6, MAGI3, ZNF780B, AC134312.4, ENSG00000237612, ENSG00000204662, AC068254.1, RNU6-230P, ARF3, ENSG00000238755, TRPC4AP, PSMD7, ENSG00000241473,
AL390195.1, ENSG00000231071, ENSG00000214821, GRIA1, Z98752.4, CFAP43, NKX2-6, MIR449C, AC078850.2, OSER1, IGKV3OR22-2, CYP2E1, CLEC4G, LINC03135, CHRD, NFIC, GATD1-DT, CATSPERE, ANG, SLITRK5, TCAF1, H3C12, ENSG00000275210, RNU6-351P, GSK3B,
ASB1, RPL35A, ENSG00000250027, HACD3, ATG7, ENSG00000243568, AC016722.3, ENSG00000237704, ENSG00000277542, ENSG00000232815, ERICH5, AC068473.5, ENSG00000248408, LOC100128293, LOC105379311, PTOV1P1, PDXDC2P-NPIPB14P, THADA, ENSG00000228275, AC124312.3, FMR1, GPRASP1, CDC20-DT, MIR3913-1, ENSG00000278332,
SUGT1P4-STRA6LP, AL449266.1, C20orf141, LINC03018, SYT11, ENSG00000267532, RET, MIR6870, MAPT-IT1, RN7SL733P, MMS22L, PSMB8-AS1, B3GALT2, ENSG00000278802, APELA, ATXN10, DAO, ENSG00000227953, ENSG00000243349, ENSG00000258971, RNU6-365P, CU104787.1, ENSG00000231154, PAWR, ENSG00000219532,
FNDC3B, OTOF, MTMR12, NECAP1, AC090510.2, TFIP11-DT, ZNF488, AC008799.2, ZNF764, HNRNPCL1, KRTAP13-3, RN7SL148P, BMP7, EXOSC1, SUV39H1, PAGE3, SPINK8, OVGP1, LOC100420944, GJC1, SLC7A11-AS1, AC120042.1, NMNAT2, GOT2P3, ENSG00000226961,
HAUS1, CALHM1, ASPHD1, ENSG00000204685, AC093334.1, RN7SL217P, ENSG00000267278, AC011939.3, CT55, FAM9C, RNF166, SS18L1, IGHVII-78-1, AC064853.1, MYBL2, RNU6-1257P, GALNT12, MAP4K1-AS1, ZNF799, LOC100533727, MIR5704, ATP6V1A, CCDC91, MDS2, AL160290.1,
MFAP5, AC019211.1, SNORA40, ENSG00000215734, ENSG00000267314, PAK1, MIRLET7E, MIR640, MIR3945, C1orf21-DT, ST13P12, WDFY3-AS1, NBPF3, MEFV, LSINCT5, HROB, SPTLC3, ENSG00000269800, LINC01381, RPS15AP18, TMA7B, PIGL, AC069023.1, ENSG00000267046, LINC01465,
DNTTIP1, AC127522.1, SRL, CDC6, CPLX1, GRIN3B, AL445623.1, CCDC74A, IRAK2, AIFM3, ENSG00000280270, RN7SL18P, AC091965.1, LINC01133, LSM14B, GARIN1B, PPEF2, GMPSP1, KCNK4, ENSG00000254509, EDEM2, LOC732229, FNDC9, QNG1, ZCWPW1,
SNORD116-10, ENSG00000215464, ENSG00000250725, SMG1, ADGRA2, ENSG00000255465, PDE1C, RPL26, C20orf96, COXFA4L2, SMKR1, AC116348.3, RYK, PRELID3BP5, UBE2B, AC010761.2, ZSCAN22, WNT11, ENSG00000231251, ENSG00000277465, AC010401.1, IMMP1L, PDE5A, SCYL3, ENSG00000230911,
ENSG00000159216, TSPAN2, LINC00362, MLH3, DKK2-AS2, LOC105372988, INAFM1, SIK3, AC011462.2, BCAS3, TXNDC5, SKIL, AC015712.7, RPS16P6, ARPC3, ENSG00000249766, TNFRSF10C, MIOXP1, ENSG00000273062, AIP, LYSMD3, RBP4, PAX2, PKD2L2, CCDC149,
ENSG00000237107, AC131235.3, ENSG00000250705, ENSG00000253889, TMEM184B-AS1, ETNPPL, NEB, C2CD4D, ARHGAP8, RNA5SP239, BBOF1, MYL1, STX8, ZNF674-AS1, DNAJA2, SRSF2, SASS6, LOC124905067, ENSG00000235200, CLDN1, MRPS10, AC016027.1, TJP1, ENSG00000278797, ITM2C,
LOC112268018, IDH2, RALGDS, RN7SL513P, ENSG00000242136, AC015849.3, MRC2, ENSG00000277968, RPL7P24, ANP32E, ENSG00000219375, NMUR2, LOC124900473, YWHAEP7, ENSG00000250622, MT1HL1, STT3A, LINC01744, FERRY3, UBR3, CDH18, DNAJB1, AC007923.4, ENSG00000250634, MIR4746,
ENSG00000237004, AC005632.3, AC009630.2, AL161669.3, ENSG00000215893, ENSG00000250971, PAFAH1B1, AL592161.1, PRSS54, FAM76AP1, AC137894.1, DYNC1LI2, CPSF4L, HMGB3P4, PLAGL2, INHBB, ENSG00000250387, AC010761.3, AC006581.1, AL353740.1, TPGS1, AL031674.1, MIR3186, AL356311.1, ENSG00000224054,
ENSG00000252352, LOC124900239, LYZL1, DUSP9, HILPDA, ENSG00000231697, ATP6V0D2, RAC2, ENSG00000255085, MIR5700, FAM229A, JUNB, ENSG00000258072, PLB1, FBXO33, SDK1-AS1, CDRT4, SDC2, ENSG00000250448, ENSG00000261242, ENSG00000125385, ELF4, AL161938.1, ENSG00000269945, ENSG00000216966,
CRIP3, MRFAP1L1, TEX56P, STK32A, IGSF1, LIN7A, LOC124900329, MIR6793, SHMT1, LINC01829, ANAPC4, HCAR2, AL121890.4, NIPSNAP3A, ENSG00000280329, HMGB3, AL928921.1, NR1D1, KHDC1, MBNL2, TOB2, MRPL13, TTLL5, TRAV1-2, RNA5SP328,
HLA-DMA, STAC3, CNKSR3, GEMIN6, LINC02709, ENSG00000237585, ENSG00000241438, ENSG00000278330, ENSG00000228323, HARS1, SMIM7, BOLA3-DT, ZDHHC5, PAPOLG, CIAO2A, ENSG00000226881, LINC03017, LINC01393, ENSG00000229831, ORC6, DYRK1A, SLC17A9, PTK7, TPT1, AC100778.3,
GGN, TTLL7-IT1, PCDHGA1, OR13E1P, ZNF414, RMRP, AC009133.4, AL354813.1, GPR179, SH3BP1, UPP2, TRIM41, SLC30A6-DT, ZNF614, ZNF497, AL022724.2, LOC100419512, OGFOD1, ENSG00000279919, DLL4, TRMT11, ENSG00000248288, MIR4754, AC023509.3, GAPLINC,
LIN9, HCCS, MTND2P7, SPTBN1, VPS51P4, ENSG00000253390, AC099788.1, CER1, PCSK9, EFEMP1, SEC61G-DT, OR7E38P, MPHOSPH8, CCDC124, ASH1L-AS1, GIMAP7, MIR6085, PARD3, CTU1, AC108865.2, COX15, LCE2A, TRAV39, RNU6-1227P, RPSAP17,
SNCAIP-AS2, HNRNPH2, LOC124900226, BORCS8, KRTAP9-9, MYO18B, RRAS, GBF1, ENTPD6, BMP8B, CLDN18, MUC7, PRDM16, ZFC3H1, MATR3, SPRYD4, RNF220, DHRS7, SEC62, AC105429.1, ZKSCAN2-DT, LINC02744, ENSG00000269014, ENSG00000253233, COX6B2,
MPDU1-AS1, RNA5SP46, RAPGEF5, AC040977.1, PDZD7, ENSG00000244255, ELL2, ATP5MGP3, PIERCE1, LINC02971, TIGD6, ENSG00000278683, CFAP20DC-AS1, ENSG00000258168, MARCKSL1, DNAAF8, ENSG00000276141, SMOX, LRRC37A7P, GDAP1L1, CCNP, HS3ST4, NDUFS6, ANKRD2, MRGPRF,
GPR12, SAMHD1, ENSG00000254272, AC024132.2, RPL21P78, C2CD4C, ENSG00000259132, ENSG00000279410, ENSG00000237929, AC011507.1, LINC02995, ENSG00000187762, UNC13A, CYP1B1-AS1, ENSG00000260991, MED20, ENSG00000279330, HERC3, ENSG00000279043, ENSG00000120709, LINC03016, S100A14, AP001180.4, ATF3, OTUD7B,
NUP93-DT, DEFB127, ENSG00000273049, ENSG00000280414, NABP1, PGLS, MEGF9, KIZ, KIF17, LOC101928053, LOC101927450, TRAV5, DCC, CADM3, ENSG00000280053, IRF2-DT, WDR90, CRYZL2P-SEC16B, ENSG00000279320, AL132855.1, JDP2, LINC02613, KRT18P34, FRMPD3, ZC3H10,
HIST2H3PS2, AL161747.2, PWP1, ENSG00000271606, CDC73, SORL1, ENSG00000280850, TBX21, CHD2, RN7SL843P, SNPH, LOC101929104, ENSG00000226330, ENSG00000213959, DIPK2B, ENSG00000270419, MRPL49, TNRC6A, LOC100421074, PCSK1N, CECR3, ZNF512B, APH1A, MCTP1, POC5,
NKX6-3, AC087277.2, ENSG00000270897, RN7SKP7, ENSG00000227358, TXNL1P1, QRICH1, AC092958.2, PDSS2, AC008551.1, CCDC69, ENSG00000214546, IL1B, UBE2D2, ENSG00000232229, PDLIM5, NCOR1, SEPTIN7P2, ENSG00000257159, AC079313.2, LOC124904332, ENSG00000226048, AFTPH, ELF2, FASTKD2,
SLC38A1, ETAA1, ENSG00000163156, GARIN5A, PPP4R3A, NEURL1-AS1, ZC3H11A, FANK1-AS1, MICOS10-DT, ENSG00000243831, GTF3C2-AS1, RNA5SP351, SPMIP5, AC004053.1, ZNF708, HOXA3, CLN5, CD70, RNU6-1248P, TRIM24, MPZL2, LPIN2, ENSG00000269095, LRRC7, EIF1AD,
ENSG00000234509, OR10J6P, UGP2, DLGAP1, ENSG00000233665, FAM114A1, WDR36, PARN, ENSG00000232622, ENSG00000258993, ECM1, OR5M5P, ALKBH1, CYB5A, LINC00632, ENSG00000233626, FAM247B, PPP1R10P1, AC098934.4, ENSG00000254502, ENSG00000274691, DCTN4, BCL3, MNT, ENSG00000226608,
ENSG00000273784, CST9LP2, RNU2-33P, EIF2AK3, LOC124906685, PRCPP1, HOTAIR, CAVIN2, AC083843.2, UNC93B5, PLEK2, PDE6D, UGCG, SLAMF1, KNL1, RN7SL434P, AC114284.1, PAX4, DDIT4, CEACAM4, AC116158.1, AC091212.1, BTG2, UBL5, GATA6,
TEN1, ENPP7P10, ENSG00000238055, NME1P1, PTPRD, SNORD58A, B3GNT3, CUL9, AC000372.1, TBL1XR1, ZAR1, ENSG00000253242, MLLT3, SHISA8, ENSG00000260472, SNHG20, ENSG00000253196, ENSG00000279344, FRMD3, AL050327.1, RNU6-1160P, IRAK1BP1, AKAP11, ENSG00000269243, MAP3K10,
ENSG00000280160, UGT3A1, GJA1, NME1, STX1A, TUBA3C, BTBD6, HSD17B12, CTXN2, ENSG00000275348, SNCA-AS1, ACVRL1, ENSG00000277986, FARSA, AC103952.1, AL359881.3, AC013762.1, LINC02135, ENSG00000276398, ENSG00000259652, MIR4664, GPC6-AS1, TRAJ61, FMO1, ENSG00000258591,
RNU6-610P, ENSG00000197744, EDF1, MDK, AC004908.2, MANBAL, LRRIQ1, R3HDML-AS1, AC022034.4, AL357127.1, AC011525.1, ENSG00000242573, AP003555.1, TTC38, CD160, NQO2, LOC101928565, AL161756.1, SCARF1, ENSG00000282995, GK2, MOBP, ENSG00000260281, MIR4436A, ENSG00000243832,
ENSG00000206417, TOP2B, ROBO4, ENSG00000267760, LMLN, ENSG00000225344, OR2B11, ENSG00000250299, ENSG00000271100, CDH6, ENSG00000264663, B3GNTL1P1, PLP1, CEP68, ENSG00000259565, RNU6-514P, RPL7AP37, LMOD3, ACTR1B, LOC105379342, ENSG00000248929, GALNT8, ZNF260, AL592166.1, ZNF576,
GOSR2, COL18A1-AS1, MIER1, RPL21P111, RGR, RN7SL178P, AC010267.1, RGN, GTPBP2, RNU5B-1, ZFP69, SRP72P2, ENSG00000232542, ACOT6, PARP16, MACROD2, WDR44, ENSG00000277500, IRF2BPL, LOC107986281, LDAF1, IAH1, MIR378D2HG, SPATA33, LOC124904478,
AC026803.1, TRIM67-AS1, ENSG00000216687, RNU6-1034P, MRPL24, THAP7, MEIKIN, MIR378J, ZNF564, EIF3K, AL360157.1, F8, AL050343.2, AL109837.2, C22orf39, LOC392787, ENSG00000248795, VAX1, ATP7A, CYLD-AS1, SLC35G6, DNAI7, ENSG00000258527, HSD3BP2, ENSG00000258457,
ZNF84, NLRP2, TRIM9, ENSG00000230910, LINC02728, PRKX, RAVER1, ENSG00000185031, PCNAP4, KIAA1143P2, AC092966.1, CASKP1, C9orf57, ASH2L, ENSG00000261574, STK35, ILF3-DT, DCLK1, TMEM208, ENSG00000279764, SRP68P1, PPP1R18, ENSG00000243167, ENSG00000273137, VDR,
RGMB, COX6A1, PI4KB, ZNF687, DCAF11, AC106706.1, RNU6-878P, ARL6IP1, RSPH9, AC133528.1, MT1G, TUBA8, ENSG00000283342, LOC124901165, GNB1L, GUSBP11, AC087289.2, CRISP2, AL359095.1, RPL37P17, OXSM, SNX30, MRPL11, SHMT2, ENSG00000217408,
ENSG00000274059, LOC100420066, OSGIN2, ENSG00000248050, ICA1, LOC124904671, ENSG00000257052, AC010132.1, ATP6V0E1P1, ENSG00000232497, ENSG00000231881, AJ009632.2, ENSG00000260371, ENSG00000253569, PARP6, PTPRK, GLIS1, SNRPG, ENSG00000214973, TUG1, ENSG00000227110, LOC124906140, NPS, BDKRB1, TRIB1,
HAO2, AC007881.3, NSMCE2, PARP1, MIMT1, FOXP4-AS1, LRIG1, AL592114.3, RAMP1, AC009133.2, AL031008.1, STAT2, MIR141, TMEM150B, AC134312.1, ME2, PRMT2IP, HES1, LOC124900428, FAM220A, VAMP8, ENSG00000272135, AC129915.3, RNU6-724P, POLD4,
ENSG00000260682, ALG14, UPB1, SOX8, ENSG00000251298, SUCNR1, AC008115.3, RAD50, SEL1L3, HTR1A, ENSG00000237978, MYOM1, MCL1, LINC03095, FARS2, TTC7B-AS1, SLC6A19, ENSG00000260005, AC090241.3, PRR27, ENSG00000259337, ELK1, GLI4, COL9A2, ZNF202,
ENSG00000280671, MIR6737, ENSG00000235797, RPS2P42, TNN, ENSG00000279865, NLK, ENSG00000279964, AL442067.1, MIR6821, LRIG3-DT, ENO2, ASB12, TRIP13, AC026726.1, KRT18P39, ENSG00000248830, NDUFS2, LOC124900638, PCDHA6, ENSG00000282840, B3GNT4, ACTBP14, ENSG00000270177, MGRN1,
AC100836.1, ENSG00000228589, CAPZA1, UQCRB, WDR83OS, UQCRBP2, LOC101929488, VPS39, AC009097.4, VPS51P5, ENSG00000231293, MOB1A, RABGGTA, DYNLT2B, NFAM1, AC002480.1, GARIN3P1, ANKRD22, ENSG00000249981, LINC-ROR, AC092132.1, SNX30-DT, ADGRA3P1, HMGB1P19, PLEKHG3,
HSD17B13, HEXIM2, ENSG00000213644, NREP, SPAG1, PCDHGB4, TMOD1, MIR3681HG, CCDC120, AGK, AL354956.1, DOCK11P1, ENSG00000226945, ABCA10, ENSG00000238139, ENSG00000279774, AP000873.4, ENSG00000231802, COX17, GSTA2, SMPDL3B, ENSG00000270255, ENSG00000259296, RNASE6, MAK,
ENSG00000229703, LOC105369885, ENSG00000261084, KLRG2, ZBTB46, HIC1, SMOC1, CLIP4, ARMCX2, C18orf15, LOC339298, SHBG, HK1, XXYLT1-AS2, UNC5CL, PTPRR, CCDC152, AC092620.2, ENSG00000180221, ENSG00000279835, SNRPD1, AC007278.1, AC012508.1, CYSLTR1, ENSG00000280755,
LOC101927143, FZD3, ENSG00000279650, AC108102.1, AL022323.2, RABGAP1, ENSG00000233778, AC017048.2, RNU6-415P, ENSG00000226121, GRTP1, LOC105378933, MIR4713HG, ZNF790, ENSG00000233403, UBE2Q2P6, CPNE4, PAXIP1, USF2, RPS3P3, LOC100288233, ENSG00000224307, LOC101060000, ENSG00000275315, ENSG00000257920,
ELL, LTBP1, SHPK, PANK4, XXYLT1, LINC01007, SPECC1, RPS17P16, NME6, PSD3, EFCAB3, LINC02739, HSBP1, MTND3P23, ENSG00000234772, ENSG00000243494, ARFGEF1-DT, SGPP2, ENSG00000237074, ZBTB40, SPATA7, DDX25, ENSG00000226636, CCDC159, FDX1,
DDX11L5, TERC, ENSG00000267530, RNU6-828P, SOCS2, EFR3B, AC083864.1, NR2F1, ATM, LINC02449, CFAP54, ENSG00000249152, RAET1G, AC012615.5, NACA, TTLL13, RNY4P25, AC104964.2, ENSG00000279837, AC012081.1, JRK, AP001453.1, ATP2A1, GGCX, H4C12,
ENSG00000248493, AC107294.1, ENSG00000248015, HTR1D, ENSG00000239641, ENSG00000279446, ENSG00000249564, LINC02008, CCND3, CNN1, MYO6, DOK1, CALHM3, KIF5B, ENSG00000231346, RNU6-136P, EPHX4, MIR4767, WDR53, MIR1322, DLGAP5, AL354707.1, RNF151, KLF14, LOC124906141,
LOC283038, AC244093.3, RNU6-992P, ENSG00000263551, TMEM191A, AP001160.3, TMEM260, FOXA2, ENSG00000250082, SOD3, MAN1A1, SPCS2, CAPN1, RAB20, ENSG00000226933, ENSG00000278773, MT1F, STAG3L1, MFNG, CLDN15, ENSG00000266885, FAM20C, ENSG00000237797, CARD8-AS1, KATNA1,
LINC01895, ENSG00000269236, RNF149, HSPB7, AAMDC, NR1H3, FAM3A, ELOA-AS1, DHCR7-DT, ENSG00000267287, ENSG00000226570, LOC100418961, FAM168B, ENSG00000250357, ENSG00000257531, LINC02990, MAST3, FCAMR, ENSG00000237352, ENSG00000214283, ZNF30, CNDP2, ENSG00000224486, RN7SL521P, AC004839.2,
APPL2, ENSG00000224235, C16orf46-AS1, CFAP73, RNU6-151P, ENSG00000260584, ENSG00000230956, PRPF31, EPAS1, MIR550B1, TEX11, RSPH1, ENSG00000259466, IFIT2, NECTIN1, GFOD1, PYGM, RNU6-482P, LINC01304, PLA2G15, RPS6P8, AFMID, LOC100418959, ENSG00000253819, ENSG00000233998,
PSMD14, AC092941.1, CYTOR, NUP210L, TLL2, ZNF221, ZNF143, CCL3-AS1, H2ACP1, ENSG00000267417, ENSG00000254673, FRMD4B, ENSG00000265453, LOC100418885, ENSG00000270492, TMEM151A, ENSG00000257464, AC130324.3, CTNNA2, LINC02667, TAPBPL, BRD4, BRCC3, ENSG00000177418, AC078795.2,
UBE2V1P10, ATP6AP2, TRMT6, ENSG00000274259, FIGN, RBIS, AC025437.4, VAMP4, ESRP2, ENSG00000279885, AC011120.1, MSH3, ENSG00000242293, MIR4287, ENSG00000228238, BEND4, NSUN5, MX1, ENSG00000238063, SDR42E2, LRP2BP-AS1, UBTD2, SUDS3, ZNF514, ELOVL4,
LINC00652, PHLDB1, LINC02572, NDUFAF6, OR7E109P, AC009032.1, SLC22A4, FAM99A, TIMM13, ENSG00000256632, AC048387.1, AC013549.3, SPART-AS1, YPEL3-DT, NAAA, POLR2D, ENSG00000232658, SLC1A2-AS2, ANKRD26, LOC105372061, AC005323.1, CTSD, TFB2M, RNVU1-2, SPP1,
RNA5SP298, ENSG00000259763, GRTP1-AS1, ENSG00000266648, AC010336.3, MTND5P11, HS3ST1, CFAP298, AC103843.1, AC012065.1, CD99L2, AZU1, MIR365A, AL031775.2, GOLGA5, TAF13, SLC49A4, CXXC1, LOC105372143, ZNF529, PLAUR, STAG3L5P, ADNP-AS1, AC092535.4, PIEZO1-AS1,
RNF145, ENSG00000279302, NUDT10, RORA, RPL23AP52, FMR1-AS1, TOMM7, BRD7P2, DNAJB11, PPP4R3B, AL359710.1, RN7SKP155, SHISAL2B, OGFR, RLBP1, ENSG00000255403, ENSG00000215477, LINC01831, RPL31P14, AC007375.3, SLC25A18P1, ENSG00000281620, AL158071.5, FKBP9, SLC1A3,
NUP37, ENSG00000230946, KLRF2, RN7SKP29, ENSG00000236200, ADAT1, ENSG00000226801, DLEU1-AS1, MED26, AVL9, PRKACB, ENSG00000230571, C9, OLIG3, TF, CTAGE1, ARMH3, SUV39H2, GLUD1P3, ECHS1, ENSG00000244619, PIN1, ARL6IP6, AL121988.1, SKIDA1,
ENSG00000283356, ADD3, LINC02547, MTFR1L, MIR4477A, LOC124901856, ENSG00000262831, DCN, TELO2, MIR4515, TBPL2, FOXI2, TUFMP1, MAP3K4, ENSG00000218483, TRPM3, ENSG00000204365, COL1A2, RAB44, AP002761.2, GTF2H3, C12orf42, ENSG00000249738, IFT54, B4GALT2,
PRSS3, MAML3, PDCD11, ENSG00000223458, ARRDC3-AS1, ITGAM, LOC124905170, MSRB1, ENSG00000257808, SCN4A, MTMR4, DOC2A, KIF7, MIR3680-1, PICSAR, LOC124907880, RPS3AP32, AC004771.4, LRRN1, AC079171.1, ENSG00000256835, ENSG00000273796, ENSG00000280163, CACNG7, BAMBI,
C2orf48, LAGE3, LINC01524, ABHD10, ENSG00000279171, KAT6B, TCERG1L, BOLL, ENSG00000213790, ENSG00000251001, EDAR, SNORA28, ENSG00000238150, CAMK1, SMAGP, ENSG00000269546, ENSG00000272657, PDCD6, SMARCA2, ENSG00000230122, AC007953.1, ENSG00000198134, SNORD3P1, RN7SKP52, LINC02749,
ENSG00000179038, AL022334.2, SIGMAR1, ENSG00000234664, FRG1BP, RPL21P110, HAGHL, PGLYRP3, ZNF574, PDCD6IPP2, AC008522.1, NTRK3, TBX6, ENSG00000250762, SNCA, RAD51, MIR34AHG, MED30, ENSG00000256717, PRR3, ENSG00000276690, SHFL, MIR23A, AMZ2P1, GIN1,
ENSG00000201640, IGHVII-49-1, PNMA1, ENSG00000276107, CUX2, STK10, AGMAT, AC007879.3, RN7SL323P, SEPTIN4, NPPC, LINC01352, ENSG00000254887, IFI16, MIR203A, POU4F1, MIR9-1, LINC02729, ENSG00000267162, PCNPP2, RPS6KA1, TMEM185A, ZACN, ENSG00000248626, ENSG00000225347,
RTL5, ATP8B3, SPOCK1, BEND7, TEAD4, PEX11A, FABP1, MIR4453HG, AL121823.1, AGXT, ENSG00000238178, ENSG00000267518, WASHC5, TMPRSS13, NETO2, MT-TV, ENSG00000279255, ENSG00000234102, KNDC1, CHTF18, MYL7, C3AR1, PTGER4, ZNF283, TSN,
RNY4P10, AC044849.1, ENPP3, LINC01854, SYT12, MYOM2, ENSG00000244265, TNS1, RF02164, POLR2C, GPN2, THBS3, ENSG00000272068, MVB12A, POLR1F, ENSG00000256709, ASB8, AP001005.3, AC127459.1, EIF3G, FUT2, ENSG00000225446, ENSG00000271874, NEUROD4, ENSG00000276586,
LCT, PGCKA1, EWSR1, TESMIN, KNG1, PALM, RANGAP1, CSF3, NXPH3, KIAA1143, ENSG00000174408, AC093843.1, PMS2P4, AC063962.1, ENSG00000232352, PPP1CA, MIR1258, C1orf53, ENSG00000253227, AL512604.3, NADK, LRRC52-AS1, IGLV11-55, DNAJC22, ENSG00000235988,
MEAK7, EDNRB, SLC25A39, RN7SL306P, PRKCZ, KCTD18, STRAP, LINC00907, ENSG00000254719, AC024614.1, BICD1-AS1, MIR1207, DEF6, PARLP2, HNRNPA3P16, ENSG00000266036, AC048341.2, LRRC37A14P, RPL9P17, FADS2, ENSG00000258290, TWF2, DDX55, PIK3C2B, AC009509.2,
ENSG00000214657, LINC02015, ENSG00000277524, ENSG00000224629, ENSG00000248696, GSG1L, ENSG00000269471, ENSG00000269547, RPS2P46, ENSG00000279719, ENSG00000231187, ACTR3B, ADAP2, ZXDB, ENSG00000249743, ENSG00000251516, SNORD1C, FUT5, MRPS30-DT, LOC124905716, UBQLN4, ARHGEF40, TSPAN14, MIR3617, MIR4450,
TIGD1, RAB29, PTPN11, TMCC2, CUL1, LINGO4, AC079414.1, ENSG00000283421, CLNK, LOC124900323, ENSG00000239569, LRIG3, ANKHD1-EIF4EBP3, WWP1-AS1, UBL7-DT, RAB8B, AC134772.1, VASH2, ENSG00000213050, CELF2-AS2, RAPGEFL1, ACADSB, RN7SL214P, DHRS3, RPL18AP8,
MIR454, MXD1, MIR4729, ENSG00000243495, NUP35, AC096543.1, USB1, MIR1275, DKFZP434A062, ENSG00000253124, ENSG00000261029, CA10, LINC01885, ENSG00000281182, AC090377.1, AL500522.1, WDR35, ENSG00000219891, AC064871.2, ENSG00000260430, PYCARD, ENSG00000275468, VCAN, ZNF444, LOC124900277,
PRSS1, ZBTB21, ENSG00000256351, AC004943.3, LINC02112, COL4A1, ENSG00000245281, ENSG00000233047, MIR516B2, IREB2, SPTLC2, ENSG00000196951, ADAMTSL3, MCU, NLRC4, LRRTM3, IGFN1, AC009271.1, ENSG00000267706, AC097532.2, EIF2AK2, ENSG00000252804, ENSG00000225401, AF111169.2, ENSG00000229288,
P2RY8, AL136376.1, RARRES2P10, LOC124903770, AC069234.2, NALF1, LRRC3, ZNF41, ZNF512, ENSG00000260657, LRRC37A15P, LUC7L2, ENSG00000151327, ENSG00000253217, ADRA2B, MT-TE, VPS18, ENSG00000255900, NBPF12, ENSG00000279256, ENSG00000279821, BRINP3-DT, SH3PXD2B, DCDC1, FTCDNL1,
MIR548AL, ENSG00000254708, ENSG00000257221, RASGRP2, CHCHD2P5, AC007193.1, ENSG00000259984, AP003071.3, LOC102723838, RN7SL87P, TRAV8-6, AL163953.1, SUN2, LYRM7, DCTN6, ATP5PB, SELENOTP2, RDM1, DCD, LOC100130018, ENSG00000259288, AC084824.4, CALHM6, PYCR1, MIR3174,
SEPSECS, SLC6A2, OXTR, UPK3A, SQOR, ATP6V1E1, ENSG00000248930, SIX3, BX323046.1, RUSF1-DT, GLDC, AC011595.1, MIR1470, SERHL2, NAT9, CALCOCO2, DGKA, CNIH3, RFTN2, AL512506.1, LRFN3, TRAV8-3, KCNJ1, LINC01503, NFKBIZ,
SNX18P2, FCRL2, STAMBPL1, AC093523.1, SNORD14C, C4orf33, RHOA, LOC124904695, AC103691.2, MIR1343, DPH5-DT, ENSG00000215452, TACC3, AC010336.1, RPL23AP21, MRAS, FNDC5, RPL38, AC079988.1, ENSG00000228236, ENSG00000249776, SHD, ENSG00000280744, ENSG00000262728, TCTN3,
ESRRB, IGHVII-22-1, RPL18, CYP2AB1P, ENSG00000233247, ENSG00000247570, LYRM9, DDX11, ENSG00000100101, ENSG00000216316, ABHD5, LINC00710, GPR65, LINC02282, ARHGAP26, AIMP1, ENSG00000273340, RGS19, ENSG00000251366, LAS1L, AC093677.2, AP001486.2, AC104984.1, GFPT2, ENSG00000229975,
TBC1D26, SMIM21, DBF4B, ZNF562, TRAM2, LMNB1, HS6ST2, OR8Q1P, PASD1, AP002856.3, ENSG00000273998, AC012103.1, MYCBP2, TRAM1, DAPP1, METTL5P2, NDRG4, LOC107986749, RGS20, ENSG00000258445, RPS5, MPC1L, RNU6-554P, LINC02153, GLIPR1L2
